Organism: Homo sapiens
Source: Enrichr library Rummagene transcription factors
Set type: gene sets mined from supplementary tables of open-access papers
Resource: https://rummagene.com/

Genes (317):
PGR, ZNF335, PALB2, TRPS1, CDK9, NCOA3, CHD7, HDAC2, CBFB, ZNF182, ATF4, SMC1A, POU5F1, SP2, BRCA1, ARNT, ZEB2, DNMT1, CTNNB1, TWIST1, SMC4, MYBL2, PLAG1, YY1, SNAI2,
XRCC5, GATA3, PPARGC1A, BRD2, MAF, HOXA9, GLI1, POLR2A, WT1, DDX5, NCOA1, RELA, EZH2, RBCK1, PHB2, CDK2, DDIT3, KDM4B, TFAP2C, RUNX3, NR5A1, ETV4, NCOA4, HMGA2, FOXO1,
KLF5, SOX2, CDK8, KLF4, CREB1, POLR2H, BMAL1, CDK6, SMC3, STAT5B, NCOR2, MYB, E2F4, RB1, COMMD3-BMI1, GLI3, SMARCA4, HIC1, NSD2, PAX5, BARHL1, E2F1, NKX2-1, TBX1, TRIM25,
POU2F2, SUZ12, ZNF703, EP300, AGO1, PATZ1, E2F6, CREBBP, NOTCH1, MTA1, REL, TBX3, RUNX2, RBFOX2, KDM1A, SIN3A, USF1, NR2F6, GATA1, RAD51, POU4F2, HDAC1, FOXO4, PIN1, NKX3-1,
LEF1, BMAL2, XBP1, STAG1, SMAD2, KMT2B, BPTF, BRD4, RAC3, CDK7, FOXA1, KAT2B, RBM39, NANOGP1, ATM, MIER1, NCOA2, SKI, FOXG1, PTBP1, ESR2, HEXIM1, AGO2, FOXK2, STAT6,
SAFB, JUND, CHD1, ZNF217, USF2, FOS, NME1-NME2, SMYD3, FOXP1, TOP1, SPEN, STAT5A, PRDM16, E2F2, SREBF1, EHMT2, KDM6A, ISL1, MTA3, HIVEP3, NCOA6, NFE2L2, RAG1, NR2F1, KDM5A,
EGR1, ATF2, MECP2, NANOGP8, HSF2, AR, GTF2B, ZBTB35, FOXL2, PAX8, PRDM2, COPS2, MYCN, ZNF282, RBPJ, BMI1, MTA2, TRIM24, FOXP3, JUNB, LDB1, SAFB2, NR2C2, MCM7, SNAI1,
POU2F1, FOSL1, RARA, ATF1, AHR, SETDB1, FOXM1, NCOR1, NPAS2, HIF1A, FOXC2, TRRAP, SMAD4, MYOD1, CXXC5, AHRR, CDX2, ETS2, TAF2, TP73, GRHL2, POU5F1B, ZNF398, DMRT1, SIRT6,
NANOG, PITX2, REXO4, LCORL, RELB, NR1H4, ZBTB40, BCL6, NR0B1, DNMT3B, KDM4A, GTF2A2, SKIL, ELF5, SOX9, TP53, SP1, HOXD9, FOXO3, POU4F1, CTCF, SOX4, SMAD3, TLE3, ATF3,
SPDEF, ESRRB, FOXA2, FOXC1, GTF3A, NFATC4, NME2, TBP, NR5A2, LCOR, NR2C1, E2F3, STAT3, POLR2B, ESR1, DACH1, RFX4, RAD21, RARG, SIRT3, PRKDC, CTBP1, ETS1, ZMIZ1, CLOCK,
HNF4A, THRA, MITF, TRIM28, MED1, KAT2A, JMJD6, KDM6B, PAX2, EPAS1, ASXL1, ILK, IRF5, HNF1A, EGR4, PRDM1, KLF9, SP7, HDAC6, NR2F2, HOXA10, RXRA, FOSB, HOXB13, PCGF2,
STAT4, RUNX1, ARNT2, ICE2, SVIL, HDAC3, ESRRA, SMARCE1, RBBP5, GATA4, THRB, ZBTB16, POLR2G, BCL3, ZNF366, SPI1, NFKB1, PIAS1, ARID5A, CEBPA, JUN, ARID1A, CEBPB, STAT1, EGR3,
GTF2F1, DBX1, NRIP1, NME2P1, ASH2L, NFIB, ZEB1, YBX1, ZNF365, SP3, PBX1, NR3C1, GATA2, PRDM10, NFYA, MBD2, TFAP2A

Gene set: PMC7162552-pcbi.1007800.s007.txt--ESR1 Interactors ESR1
Study: PMC7162552
